GO term: regulation of cellular response to oxidative stress
Species: Pseudomonas aeruginosa PAO1
Database: Gene Ontology annotations
Description: Any process that modulates the frequency, rate or extent of cellular response to oxidative stress.
Identifier: GO:1900407
Parent terms: is a regulation of cellular response to stress; is a regulation of response to oxidative stress
Regulates: regulates cellular response to oxidative stress
Aspect: biological process
Evidence codes: IMP mutant phenotype

Genes annotated directly (3):
- ohrR (transcriptional regulator): involved in, IMP PMID:20139188
- ospR (transcriptional regulator): involved in, IMP PMID:19943895
- rpoS (RNA polymerase sigma factor RpoS): involved in, IMP PMID:10383954
